Organism: Mus musculus
Source: Mouse Genome Informatics, Mammalian Phenotype annotations of single-gene genotypes
Further genes annotated only to more specific terms: 416

Genes whose perturbation gives this phenotype (3):
- Apela (apelin receptor early endogenous ligand): Apela<tm1.2Brre>/Apela<tm1.2Brre> PMID:28663440; Apela<tm1.2Brre>/Apela<+> PMID:28663440
- jg (jagged tail): jg/jg
- Phb2 (prohibitin 2): Phb2<tm1Katz>/Phb2<+> PMID:15713652

Phenotype: abnormal litter size
deviation from the normal number of live born pups in a litter
Identifier: MP:0001933
Parent terms: is a abnormal fertility/fecundity
Child terms with annotated genes: increased litter size (21); decreased litter size (400)
